propyl gallate CTD 00006637
Homo sapiens, Enrichr library DSigDB

Set type: genes related to a drug: targets, kinase assay hits, perturbation signatures and literature links
Resource: http://tanlab.ucdenver.edu/DSigDB/DSigDBv1.0/

Genes (11):
AHR, AKR1C2, CD86, CYP1A1, ESR1, ESR2, HMOX1, MAFF, MPO, NFE2L2, NR3C1
